Gene list: nucleoside-triphosphatase activity (GO:0017111)
Species: Danio rerio
Database: FishEnrichr library GO Molecular Function 2018
Set type: genes annotated to a Gene Ontology molecular function

Genes (333):
afg1la, afg1lb, afg2b, arl1, arl3b, atad2, atad2b, atp2a1, atp5f1e, blm, bms1, cdc42, cdc42l, cdc42l2, cenpe, cftr, chd1l, dnajc27, dnal1, dnm1a, dnm1b, dnm1l, dnm2a, dnm3a, eef1a1a,
eef1a1b, eef1a1l1, eef1a2, fign, fignl1, get3, gfm1, gfm2, gna11a, gna11b, gna12a, gna13a, gna13b, gna14, gna14a, gna15.3, gnai1, gnai2a, gnai2b, gnai3, gnaia, gnal, gnal2, gnao1a, gnao1b,
gnaq, gnas, gnat1, gnat2, gnav1, gnaz, gngt2a, gngt2b, gpn1, gpn2, gpn3, gspt1, gspt1l, hbs1l, hsc70, hsp70, hsp70l, hsp90aa1, hspa13, hspa14, hspa5, hspa8, hspa9, ift22, ift27,
ino80, irge3, irge4, irgf1, irgf3, katna1, katnal1, katnal2, kif11, kif13a, kif13ba, kif13bb, kif14, kif15, kif16ba, kif16bb, kif17, kif18a, kif19, kif1aa, kif1ab, kif1b, kif1c, kif20a, kif20ba,
kif20bb, kif21a, kif21b, kif22, kif23, kif25, kif26aa, kif26ab, kif26ba, kif26bb, kif2a, kif2c, kif3a, kif3b, kif3cb, kif4, kif5aa, kif5ab, kif5ba, kif5bb, kif5c, kif6, kif7, kifc1, kifc3,
LOC100005038, LOC100330257, LOC100331508, LOC100537765, lrrc23, lrrcc1, lrriq1, mfn1a, mfn1b, mfn2, mlh1, mlh3, mtg1, mxa, mxb, mxc, mxd, mxe, mxf, mxg, nsfa, nsfb, nuggc, nvl, ola1,
opa1, pex1, pex6, pms1, pms2, rab10, rab11a, rab11al, rab11ba, rab11bb, rab12, rab13, rab14, rab14l, rab15, rab18a, rab18b, rab1aa, rab1ab, rab1ba, rab1bb, rab20, rab21, rab22a, rab23,
rab24, rab25a, rab25b, rab27a, rab27b, rab2a, rab30, rab31, rab32a, rab32b, rab33a, rab33ba, rab34a, rab34b, rab35a, rab35b, rab36, rab38b, rab38c, rab39ba, rab39bb, rab3aa, rab3ab, rab3b, rab3c,
rab3da, rab3db, rab40b, rab40c, rab41, rab42a, rab42b, rab43, rab44, rab4a, rab4b, rab5aa, rab5ab, rab5b, rab5c, rab6ba, rab6bb, rab7a, rab7b, rab8a, rab8b, rab9a, rab9b, rabl2, rabl3,
rac1a, rac1b, rac1l, rac2, rac3a, rac3b, ran, rasef2, recql, recql4, rhoaa, rhoab, rhoac, rhobtb1, rhobtb2a, rhobtb2b, rhoca, rhocb, rhof, rhoga, rhogb, rhogc, rhogd, rhoh, rhoj,
rhoq, rhot1a, rhot1b, rhot2, rhoua, rhoub, rhov, rnd1a, rnd1b, rnd2, rnd3a, rnd3b, rraga, rragca, rragcb, rragd, ruvbl2, sar1ab, sar1b, sec14l8, sept2, septin10, septin12, septin15, septin3,
septin4a, septin5a, septin5b, septin6, septin7a, septin7b, septin8a, septin8b, septin9a, septin9b, si:ch211-133l11, si:ch211-199o1, si:ch211-207c7, si:ch211-257p13, si:ch211-282j17, si:ch211-285c6, si:ch211-63b16, si:ch73-170d6, si:ch73-375g18, si:dkey-13a21, si:dkey-157g16, si:dkey-16l2, si:dkey-187j14, si:dkey-201l21, si:dkey-263f15,
si:dkey-26i13, si:dkey-32e23, si:dkey-34d22, si:dkey-37o8, si:dkey-4p15, si:dkey-6b12, si:dkey-96l17, si:dkeyp-110c12, smarcal1, spast, srcap, srpra, stard9, tdrd9, thtpa, tsr1, vcp, vps4a, vps4b, vwa8, zgc:100918, zgc:101559, zgc:136908, zgc:162171, zgc:162239,
zgc:171695, zgc:171927, zgc:172065, zgc:172075, zgc:195077, zgc:56231, zgc:63587, zranb3
